# Methyl-CpG binding domain containing (MBD)

Organism: Homo sapiens
Source: HGNC gene groups

References: PMID:25927341.

Members (11):
- BAZ2A (bromodomain adjacent to zinc finger domain 2A)
- BAZ2B (bromodomain adjacent to zinc finger domain 2B)
- MBD1 (methyl-CpG binding domain protein 1)
- MBD2 (methyl-CpG binding domain protein 2)
- MBD3 (methyl-CpG binding domain protein 3)
- MBD4 (methyl-CpG binding domain 4, DNA glycosylase)
- MBD5 (methyl-CpG binding domain protein 5)
- MBD6 (methyl-CpG binding domain protein 6)
- MECP2 (methyl-CpG binding protein 2)
- SETDB1 (SET domain bifurcated histone lysine methyltransferase 1)
- SETDB2 (SET domain bifurcated histone lysine methyltransferase 2)

Identifier: HGNC group 1025
